GO term: double-strand break repair via single-strand annealing
Species: Mus musculus
Database: Gene Ontology annotations
Description: Repair of a DSB made between two repeated sequences oriented in the same direction occurs primarily by the single strand annealing pathway. The ends of the break are processed by a 5' to 3' exonuclease, exposing complementary single-strand regions of the direct repeats that can anneal, resulting in a deletion of the unique DNA between the direct repeats.
Identifier: GO:0045002
Parent terms: is a double-strand break repair
Child terms with annotated genes: DNA double-strand break processing involved in repair via single-strand annealing (5)
Aspect: biological process
Evidence codes: IBA biological aspect of ancestor; IEA electronic annotation

Genes annotated directly (1):
- Rad52 (RAD52 homolog, DNA repair protein): involved in, IEA; IBA

Further genes annotated to more specific terms (4):
- Slx4 (SLX4 structure-specific endonuclease subunit)
- Rnf138 (ring finger protein 138)
- Rbbp8 (retinoblastoma binding protein 8, endonuclease)
- Helq (helicase, POLQ-like)
